# regulation of Rho protein signal transduction

Organism: Macaca mulatta
Source: Gene Ontology annotations
Aspect: biological process
Evidence codes: IBA biological aspect of ancestor; IEA electronic annotation; ISS sequence or structural similarity

Any process that modulates the frequency, rate or extent of Rho protein signal transduction.

Genes annotated directly (2):
- EPS8 (EGFR pathway substrate 8, signaling adaptor): involved in, IEA; IBA
- PKP4 (plakophilin 4): involved in, IEA; ISS

Genes annotated directly: involved in, IBA; IEA (4):
- A0A5F8AKZ2
- EPS8L2 (EPS8 signaling adaptor L2)
- BCR (BCR activator of RhoGEF and GTPase)
- EPS8L1 (EPS8 signaling adaptor L1)

Genes annotated directly: involved in, IBA (16):
- SYNPO2L (synaptopodin 2 like)
- NDST1 (N-deacetylase and N-sulfotransferase 1)
- DOCK7 (dedicator of cytokinesis 7)
- EPS8L3 (EPS8 signaling adaptor L3)
- DOCK8 (dedicator of cytokinesis 8)
- DOCK9 (dedicator of cytokinesis 9)
- DLC1 (DLC1 Rho GTPase activating protein)
- DOCK11 (dedicator of cytokinesis 11)
- SYNPO2 (synaptopodin 2)
- DOCK10 (dedicator of cytokinesis 10)
- ABR (ABR activator of RhoGEF and GTPase)
- ARHGEF28 (Rho guanine nucleotide exchange factor 28)
- ARHGEF2 (Rho/Rac guanine nucleotide exchange factor 2)
- STARD8 (StAR related lipid transfer domain containing 8)
- STARD13 (StAR related lipid transfer domain containing 13)
- DOCK6 (dedicator of cytokinesis 6)

Genes annotated directly: involved in, IEA (9):
- CDC42SE2 (CDC42 small effector 2)
- KANK2 (KN motif and ankyrin repeat domains 2)
- KANK1 (KN motif and ankyrin repeat domains 1)
- ARHGDIA (Rho GDP dissociation inhibitor alpha)
- ARHGDIB (Rho GDP dissociation inhibitor beta)
- CDC42SE1 (CDC42 small effector 1)
- TAGAP (T cell activation RhoGTPase activating protein)
- OPHN1 (oligophrenin 1)
- ARHGAP20 (Rho GTPase activating protein 20)

Further genes annotated to more specific terms (44):
ABCA1 ABL1 ABRA ADGRG1 AKAP13 APOA1 APOE ARHGAP30 ARHGEF10 ARHGEF15 ARHGEF16 ARHGEF3 ARHGEF5 ARRB1 CCR7 CHORDC1 CSNK1A1 CUL3 ERBB2 F11R F2R F2RL1 F7HJH1 FERMT2 FLCN
FXR1 GPR4 GPR55 HEG1 KCTD10 KCTD13 MYOC NET1 NRP1 PLXNB1 RIT2 ROBO1 RTN4R SCAI SEMA4D TAF9 TAX1BP3 TEK TNFAIP1

Identifier: GO:0035023
Parent terms: is a regulation of small GTPase mediated signal transduction
Regulates: regulates Rho protein signal transduction
Child terms with annotated genes: regulation of Cdc42 protein signal transduction (9); negative regulation of Rho protein signal transduction (14); positive regulation of Rho protein signal transduction (24)
